microRNA set: polyamine metabolic process (GO:0006595)
Species: Homo sapiens
Database: miEAA, GO Annotations indirect mature

microRNAs (209):
hsa-let-7a-5p, hsa-let-7b-5p, hsa-let-7c-5p, hsa-let-7d-5p, hsa-let-7e-5p, hsa-let-7f-5p, hsa-let-7g-5p, hsa-let-7i-5p, hsa-miR-100-5p, hsa-miR-101-3p, hsa-miR-122-3p, hsa-miR-1228-3p, hsa-miR-1236-5p, hsa-miR-1243, hsa-miR-1262, hsa-miR-1273h-5p, hsa-miR-1277-5p, hsa-miR-132-3p, hsa-miR-149-3p, hsa-miR-149-5p, hsa-miR-150-5p, hsa-miR-15a-5p, hsa-miR-16-1-3p, hsa-miR-17-5p, hsa-miR-1827,
hsa-miR-186-3p, hsa-miR-186-5p, hsa-miR-190a-3p, hsa-miR-1910-3p, hsa-miR-1910-5p, hsa-miR-1914-3p, hsa-miR-192-5p, hsa-miR-193b-3p, hsa-miR-196a-3p, hsa-miR-212-3p, hsa-miR-218-5p, hsa-miR-219b-3p, hsa-miR-222-3p, hsa-miR-223-5p, hsa-miR-2355-5p, hsa-miR-2467-3p, hsa-miR-25-3p, hsa-miR-26b-5p, hsa-miR-29b-2-5p, hsa-miR-302f, hsa-miR-30b-3p, hsa-miR-3128, hsa-miR-3143, hsa-miR-3184-5p, hsa-miR-3190-5p,
hsa-miR-3192-5p, hsa-miR-32-5p, hsa-miR-320a-3p, hsa-miR-324-3p, hsa-miR-3612, hsa-miR-3613-3p, hsa-miR-3615, hsa-miR-363-3p, hsa-miR-367-3p, hsa-miR-3689a-3p, hsa-miR-3689b-3p, hsa-miR-3689c, hsa-miR-3689d, hsa-miR-3714, hsa-miR-371a-5p, hsa-miR-371b-5p, hsa-miR-372-5p, hsa-miR-373-5p, hsa-miR-377-5p, hsa-miR-3927-3p, hsa-miR-3929, hsa-miR-423-5p, hsa-miR-4257, hsa-miR-4270, hsa-miR-4282,
hsa-miR-4287, hsa-miR-4325, hsa-miR-4441, hsa-miR-4451, hsa-miR-4458, hsa-miR-4468, hsa-miR-4478, hsa-miR-4494, hsa-miR-4495, hsa-miR-4500, hsa-miR-4537, hsa-miR-455-3p, hsa-miR-4649-3p, hsa-miR-4684-5p, hsa-miR-4685-3p, hsa-miR-4688, hsa-miR-4701-3p, hsa-miR-4710, hsa-miR-4720-5p, hsa-miR-4728-5p, hsa-miR-4733-3p, hsa-miR-4738-3p, hsa-miR-4756-3p, hsa-miR-4764-5p, hsa-miR-4765,
hsa-miR-4768-5p, hsa-miR-4773, hsa-miR-4777-5p, hsa-miR-4796-3p, hsa-miR-4799-3p, hsa-miR-490-3p, hsa-miR-499b-5p, hsa-miR-5008-5p, hsa-miR-5011-5p, hsa-miR-508-3p, hsa-miR-508-5p, hsa-miR-5088-3p, hsa-miR-5186, hsa-miR-518d-5p, hsa-miR-518e-5p, hsa-miR-518f-5p, hsa-miR-5194, hsa-miR-519a-5p, hsa-miR-519b-5p, hsa-miR-519c-5p, hsa-miR-520c-5p, hsa-miR-520g-5p, hsa-miR-522-5p, hsa-miR-523-5p, hsa-miR-526a-5p,
hsa-miR-542-3p, hsa-miR-543, hsa-miR-548ao-5p, hsa-miR-548ax, hsa-miR-551b-5p, hsa-miR-5585-5p, hsa-miR-5588-5p, hsa-miR-5680, hsa-miR-574-5p, hsa-miR-576-3p, hsa-miR-582-3p, hsa-miR-582-5p, hsa-miR-593-3p, hsa-miR-605-3p, hsa-miR-6086, hsa-miR-6089, hsa-miR-616-5p, hsa-miR-626, hsa-miR-633, hsa-miR-6499-3p, hsa-miR-650, hsa-miR-6508-5p, hsa-miR-6511a-5p, hsa-miR-6512-3p, hsa-miR-6516-5p,
hsa-miR-652-3p, hsa-miR-655-5p, hsa-miR-661, hsa-miR-665, hsa-miR-6720-5p, hsa-miR-6731-5p, hsa-miR-6734-5p, hsa-miR-6736-5p, hsa-miR-6738-5p, hsa-miR-6740-5p, hsa-miR-6742-3p, hsa-miR-6743-5p, hsa-miR-6753-5p, hsa-miR-6754-5p, hsa-miR-6760-5p, hsa-miR-6776-5p, hsa-miR-6779-5p, hsa-miR-6780a-5p, hsa-miR-6785-5p, hsa-miR-6799-5p, hsa-miR-6807-5p, hsa-miR-6814-5p, hsa-miR-6818-3p, hsa-miR-6831-5p, hsa-miR-6833-3p,
hsa-miR-6840-3p, hsa-miR-6849-3p, hsa-miR-6851-5p, hsa-miR-6865-3p, hsa-miR-6867-5p, hsa-miR-6868-5p, hsa-miR-6873-3p, hsa-miR-6873-5p, hsa-miR-6876-3p, hsa-miR-6883-5p, hsa-miR-6895-3p, hsa-miR-7-1-3p, hsa-miR-7-5p, hsa-miR-7106-5p, hsa-miR-711, hsa-miR-7113-5p, hsa-miR-7152-3p, hsa-miR-7160-5p, hsa-miR-744-5p, hsa-miR-762, hsa-miR-766-3p, hsa-miR-7703, hsa-miR-7847-3p, hsa-miR-7851-3p, hsa-miR-7855-5p,
hsa-miR-8055, hsa-miR-8067, hsa-miR-8085, hsa-miR-885-3p, hsa-miR-92a-3p, hsa-miR-92b-3p, hsa-miR-942-5p, hsa-miR-9500, hsa-miR-98-5p
